Organism: Drosophila melanogaster
Source: Alliance of Genome Resources disease annotations
Evidence codes: IEA electronic annotation

Associated genes (1):
- ClC-c (Chloride channel-c): implicated via orthology, IEA based on Clcn5 (Mmu), GEF1 (Sce)

Further genes annotated to more specific terms (1):
- Ocrl (Oculocerebrorenal syndrome of Lowe)

Disease: Dent disease
A renal tubular transport disease that is characterized by tubular proteinuria, hypercalciuria, calcium nephrolithiasis, nephrocalcinosis and chronic kidney failure.
Identifier: DOID:0050699
Synonyms: Dent's disease; X-linked hypercalciuric nephrocalcinosis
Parent terms: is a X-linked recessive disease; is a renal tubular transport disease; is a nephrolithiasis
Child terms with annotated genes: Dent disease 1 (1); Dent disease 2 (1); low molecular weight proteinuria with hypercalciuric nephrocalcinosis (1)
